# GDP catabolic process

Organism: Macaca mulatta
Source: Gene Ontology annotations
Aspect: biological process
Evidence codes: IEA electronic annotation

The chemical reactions and pathways resulting in the breakdown of GDP, guanosine 5'-diphosphate.

Genes annotated directly (2):
- ENTPD4 (ectonucleoside triphosphate diphosphohydrolase 4): involved in, IEA
- NUDT18 (nudix hydrolase 18): involved in, IEA

Identifier: GO:0046712
Synonyms: GDP breakdown; GDP catabolism; GDP degradation
Parent terms: is a purine ribonucleotide catabolic process; is a purine ribonucleoside diphosphate catabolic process; is a GDP metabolic process
